Set: Regulation Of Localization Of FOXO Transcription Factors R-HSA-9614399
Species: Homo sapiens
Database: Enrichr library Reactome 2022
Set type: genes taking part in a curated pathway
Resource: https://reactome.org/download-data

Genes (12):
- FOXO1 (forkhead box O1)
- YWHAB (tyrosine 3-monooxygenase/tryptophan 5-monooxygenase activation protein beta)
- AKT2 (AKT serine/threonine kinase 2)
- YWHAG (tyrosine 3-monooxygenase/tryptophan 5-monooxygenase activation protein gamma)
- AKT3 (AKT serine/threonine kinase 3)
- AKT1 (AKT serine/threonine kinase 1)
- FOXO3 (forkhead box O3)
- YWHAZ (tyrosine 3-monooxygenase/tryptophan 5-monooxygenase activation protein zeta)
- YWHAQ (tyrosine 3-monooxygenase/tryptophan 5-monooxygenase activation protein theta)
- REXO2 (RNA exonuclease 2)
- FOXO4 (forkhead box O4)
- FOXO6 (forkhead box O6)
